Variola virus hypothetical protein (gene: B12R)
Homo sapiens, Enrichr library Virus-Host PPI P-HIPSTer 2020

Set type: human proteins that interact, or are predicted to interact, with a virus or viral protein
Resource: http://phipster.org/

Genes (50):
APC, APP, ATM, BAG3, CDK1, CDK2, CSNK1A1, CSNK1A1L, CSNK1D, CSNK1E, CSNK1G1, CSNK1G2, CSNK1G3, CSNK2A1, CTNNB1, EGFR, EP300, ESR1, FN1, GRB2, HSPA4, HSPA5, HSPA8, MAST1, MINK1,
PHKG2, PRKAA1, PRKACA, PRKCD, PRKCI, PRKCQ, PSMD1, SFN, SRC, SRPK2, STAT1, STAT3, STK25, SUMO1, SUMO2, TTBK1, UBC, UBD, VARS1, YWHAB, YWHAE, YWHAG, YWHAH, YWHAQ, YWHAZ
